G-protein coupled serotonin receptor activity (GO:0004993)
Danio rerio, FishEnrichr library GO Molecular Function 2018

Set type: genes annotated to a Gene Ontology molecular function

Genes (59):
chrm1a, chrm1b, chrm2a, chrm2b, chrm3a, chrm3b, chrm4a, chrm5a, chrm5b, drd4b, hrh1, hrh2b, htr1aa, htr1ab, htr1b, htr1d, htr1e, htr1fa, htr1fb, htr2aa, htr2ab, htr2b, htr2cl1, htr2cl2, htr4,
htr5aa, htr5ab, htr6, htr7a, htr7b, htr7c, LOC101885642, or137-8, or137-9, or90a1, or90b1, or90b2, or90d2, or90d3, or90e2, or90h4, or90j1, or92a1, or92a2, or92a7, or93a1, or93a7, parietopsin, si:ch73-151m17, si:dkey-247m21,
si:dkeyp-3f10, taar10, taar10a, taar12m, taar14i, taar19g, taar19s, taar20b1, taar20j
